Organism: Homo sapiens
Source: Harmonizome dataset GeneRIF Biological Term Annotations
Set type: biological term
Association: gene-biological term associations from literature-supported statements describing functions of genes
Measurement: association by literature curation

Genes (8):
CLDN2, CSTF2, CSTF3, HOXA9, KAT6A, KMT2A, SSU72, SYMPK

Set: symplekin
